Kinase: DYRK4 (dual specificity tyrosine phosphorylation regulated kinase 4)
Species: Homo sapiens
Database: KEA3, GTEx.coexp library
Content: genes co-expressed with the kinase across GTEx samples

Co-expressed genes (300):
ABHD1, ACRBP, ACRV1, ACSBG2, ACTL10, ACTL7A, ACTL7B, ACTL9, ACTRT2, ACTRT3, ADAD1, ADAM29, ADAM30, ADAM32, AGBL5, AKAP3, ASB17, BANF2, BOD1L2, BPIFA3, BTG4, C10orf120, C10orf62, C11orf65, C12orf42,
C16orf82, C16orf90, C1orf185, C1orf56, C20orf141, C3orf22, C8orf74, C9orf153, C9orf43, CABYR, CAGE1, CALR3, CAPZA3, CASC16, CATSPER3, CATSPERT, CATSPERZ, CBY2, CCDC116, CCDC136, CCDC158, CCDC182, CCDC185, CCDC196, CCDC27,
CCDC54, CCDC63, CCDC70, CCDC83, CCDC87, CCDC89, CCER1, CCIN, CCT8L2, CDIPTOSP, CEP295NL, CFAP184, CFAP97D1, CHCT1, CIBAR1P2, CIMIP2A, CIMIP4, CIMIP6, CLPB, CMTM2, CNBD2, CPA5, CRISP2, CSMD2-AS1, CST13P,
CT62, CYLC2, DAB1-AS1, DDI1, DDX20, DEUP1, DNAJB3P, DNAJB8, DNAJC5B, DRC10, DRICH1, DSCR8, DYNLRB2, EFCAB6, EQTN, ERICH2, ERICH6, FAM186B, FAM217A, FAM221B, FAM229B, FANCD2OS, FBXO24, FBXO39, FNDC11,
FNDC8, FSCB, FSCN3, FTMT, GABRG3-AS1, GALNTL5, GAPDHS, GARIN1B, GARIN2, GARIN3, GARIN5A, GARIN5B, GGN, GK2, GPR135, GSG1, GTSF1, GTSF1L, H1-7, HMGB4, HSPA1L, IGSF11-AS1, IL13, IQCF1, IQCF2,
IQCF3, IRAG1-AS1, IRGC, ISG20L2, IZUMO2, KIF2B, KLHL10, LARGE-AS1, LCA5L, LEF1-AS1, LEMD1, LINC00301, LINC00347, LINC00635, LINC00927, LINC01095, LINC01191, LINC01304, LINC01350, LINC01471, LINC01539, LINC01553, LINC01760, LINC02583, LINC02901,
LINC03156, LRRC18, LRRC27, LRRC74A, LYZL1, LYZL2, LYZL4, MACROD2-AS1, MAEL, MARCHF10, MARCHF11, MIR663AHG, MISFA, MLF1, MROH2B, MS4A6E, NT5C1B, NUTM1, OAZ3, ODAD4, ODF1, ODF2, OR2H1, PABPC3, PAPOLB,
PCSK4, PDCL2, PDHA2, PFN4, PGK2, PHACTR2-AS1, PHF7, PIH1D2, PIPSL, PLCZ1, PPM1G, PPP1R2B, PRKACG, PRM1, PROCA1, PRR30, PRSS37, PRSS54, PRSS55, PWRN2, RFPL3S, RGPD4-DT, RGS22, RGSL1, RNF133,
RNF148, RNF151, ROPN1, ROPN1B, ROPN1L, RPGRIP1, RPL10L, SAXO1, SAXO5, SEPTIN12, SLC9B1, SLCO6A1, SLFNL1, SLIT1-AS1, SLIT2-IT1, SMCP, SMG7-AS1, SMKR1, SOX30, SPA17, SPACA1, SPACA3, SPACA4, SPACA7, SPATA12,
SPATA16, SPATA17, SPATA19, SPATA24, SPATA3, SPATA3-AS1, SPATA31C2, SPATA31F1, SPATA31G1, SPATA31J1, SPATA33, SPATA4, SPATA42, SPATA46, SPATS1, SPEM1, SPEM2, SPMAP2, SPMIP3, SPMIP4, SPMIP5, SPPL2C, SPZ1, SRRM5, SSMEM1,
STPG3, SUN3, SUN5, TBATA, TBC1D21, TBC1D28, TCP10L, TCP11, TEKT3, TEKT5, TEX35, TEX38, TEX44, TEX46, TEX53, TEX55, TMCO2, TMCO5A, TMEM210, TMEM239, TMEM270, TNP1, TPD52L3, TPPP2, TRIM36,
TRIML1, TSACC, TSBP1, TSGA13, TSKS, TSPAN16, TTC23L, TTC29, TTLL2, TTLL8, TULP2, TXNDC2, UBE2U, UBL4B, UBQLN3, UBQLNL, VWA3B, WBP2NL, YBX2, ZBTB20, ZBTB20-AS1, ZC3H11D, ZFAND4, ZNRF4, ZPBP
